Transcription factor: ZNF280D (zinc finger protein 280D)
Species: Homo sapiens
Database: ChEA3 tissue library, urinary
Content: genes co-expressed with the factor in samples of this tissue

Co-expressed genes (300):
ADAM32, TIGD1, B4GALNT2, ZNF493, POU5F2, CTD-2554C21.2, DDHD1, ZNF37A, ZNF480, INTU, FRK, TEX9, EFHC1, ZNF471, SZT2, ALPK1, ZDHHC15, IGFL4, CFAP69, ZNF611, ERVW-1, RP11-453N18.1, NXNL2, NEGR1, TPH2,
NOPCHAP1, PUS7L, ZSCAN30, TECRL, LCLAT1, CYB5R4, FAM228B, AMN1, SPATA6L, ABCA9, EFCAB3, TFPI, FGF13, KYNU, CCDC144A, EFCAB6, SPTLC3, CCDC169, CYP46A1, FBXO15, ATP9B, CCDC125, AKR1B15, UNC80, WHAMMP3,
CCDC122, TRAPPC3L, ABCC9, MTRFR, PRDM7, ODF2L, ANKRD20A19P, ZC3H11D, PLEKHA5, CCDC90B, ZNF519, ALG11, FAM241A, ARHGAP15, FSIP2, SLC22A25, CCDC30, TBCK, POC1B, FER, AP002962.1, RP11-1023L17.1, ZNF44, C4BPB, SHISA9,
GSTO2, RP11-124L9.2, SLFN12L, KIAA1328, ZNF585A, ZNF571, FCRL5, DYNAP, FAM47E, GADL1, RPAP2, ZNF717, AL023806.1, KCNV1, ZNF562, STK33, HLA-DQA1, SCART1, ZNF670-ZNF695, ZNF564, RP11-749H20.3, LCN15, VPS13B, EPPIN, RP11-484L7.2,
TRIM4, ZNF441, CECR7, CCDC83, DTWD1, ZNF470, RDH16, HLA-L, PGBD2, RP1-76C18.1, TMC2, ZNF780A, CLN5, BAZ2B, APOL4, TCAF2, ADAMTSL3, ASTN2, MYLK3, KLRD1, SRD5A1, FNTA, PPIP5K2, KPNA5, ZNF429,
ACOT11, ZNF37BP, LPP, MIPOL1, POLR1HASP, RP11-9J18.1, CDKL5, NAALADL2, CTD-2311M21.2, INO80C, RNASEL, RP11-455G16.1, KRABD5, RP11-47I22.4, ZNF736, NEDD4, FAM227B, TMEM212, ARHGEF9, WDPCP, AC008072.1, SHC4, RP11-646I6.3, CAPS2, RP11-705C15.2,
CSPG4P12, DLEU1, UGGT2, UTS2B, LHFPL5, KLF8, SULT1B1, OLA1P3, CA5B, LINC00680, RP5-1063M23.3, RPL3L, PEAK1, MBD5, KIAA2012, HTRA4, ATP10B, ZNF788P, PFN1P2, STK3, HTN1, GALR1, ZNF808, RP11-536C10.3, SERPINA10,
PRDM5, MYORG, KCNE4, CYP3A5, AC073333.1, REL, ADGB, WHAMMP2, PCDHA4, CYB5R5, WTIP, CSMD3, NAIP, CFLAR, MCTP2, ASB3, TPM3P9, NAPG, KCNB1, ZNF708, TTC7B, PARP15, CCDC171, C12orf76, GCSAML,
TPRXL, SFT2D2, RP11-308D16.2, TMEM182, NPAP1, PATE4, NAV3, TTC6, ACSF3, LINS1, PIK3C3, STK31, ZFP14, ZNF292, FAM186A, BCAS3, HTN3, WFDC1, TET2, ARMCX4, ARHGAP28, NFX1, EFCAB5, MCPH1, CATSPERB,
DELEC1, POTEC, DNAJC10, ZNF333, REDIC1, HELB, RABGAP1L, FBXO24, NBPF9, QTMAN, CHD9, TESPA1, RP11-726G1.1, CHRM5, SDCCAG8, ENTPD1, POFUT3, VNN3P, TTC34, CIITA, ST8SIA1, AC000367.1, RYR3, RUFY2, GOLGA8R,
ZNF141, RP5-1021I20.4, ZBTB37, USP15, GOLGA2P5, RGSL1, SSBP2, LINC02898, ZNF506, PDE6A, USP33, LIMD1, RP11-15J10.8, SETMAR, ZNF124, DIP2C-AS1, TOGARAM2, RASEF, ZNF81, C12orf60, TPTEP1, IQCF3, RP11-504P24.3, FCRL3, CHMP1B2P,
DMAC2L, LSAMP, C8orf34, PPP5D1P, ZNF605, SPG11, CCDC144NL, VPS13C, ZNF426, LONP2, FBXL4, DPY19L2P2, GARNL3, ESR2, XAF1, RSPRY1, MAB21L3, MRTFB, ANKRD20A3P, TEX35, SPINK9, PGM5P2, HERC2P9, SP100, CCDC91
